Organism: Rattus norvegicus
Source: Gene Ontology annotations
Aspect: molecular function
Evidence codes: IBA biological aspect of ancestor; IDA direct assay; IEA electronic annotation; ISO sequence orthology; ISS sequence or structural similarity

Genes annotated directly (10):
- Fblim1 (filamin binding LIM protein 1): enables, IDA PMID:16980303
- Hnrnpa2b1 (heterogeneous nuclear ribonucleoprotein A2/B1): enables, IDA PMID:16980303
- Hnrnpk (heterogeneous nuclear ribonucleoprotein K): enables, IDA PMID:16980303
- Hnrnpl (heterogeneous nuclear ribonucleoprotein L): enables, IDA PMID:16980303
- Mir31 (microRNA 31): enables, ISO
- Prrc2a (proline-rich coiled-coil 2A): enables, ISS; ISO
- Prrc2b (proline-rich coiled-coil 2B): enables, ISO
- Rbm24 (RNA binding motif protein 24): enables, ISO
- Rbpms: enables, IEA; ISO
- Unk (unk zinc finger): enables, IBA; IEA; ISO

GO term: mRNA CDS binding
Binding to an mRNA molecule coding sequence (CDS).
Identifier: GO:1990715
Synonyms: mRNA coding region binding; mRNA coding sequence binding
Parent terms: is a mRNA binding
